# PMC7588666 F1

Organism: Homo sapiens
Source: Enrichr library PFOCR Pathways 2023
Set type: genes read from a pathway figure of a published paper
Resource: https://pfocr.wikipathways.org/

Genes (9):
PCNA, XRCC1, LIG1, UNG, NEIL1, FEN1, PARG, PNKP, OGG1

Study: PMC7588666
